Relations of Homo sapiens IL17RD in curated interaction databases, through Pathway Commons

IL17RD interacts with BTRC (IntAct/BioGRID) [PMID 28514442, 33961781]; FBXW11 (IntAct/BioGRID) [PMID 28514442, 33961781]; FGFR1 (BioGRID/HPRD) [PMID 12604616, 16603339]; LTB4R2 (IntAct/BioGRID) [PMID 28298427]; MAP3K7 (BioGRID/HPRD) [PMID 15277532, 23770285]; NR3C1 (BioGRID) [PMID 31182584]; PTPRD (IntAct/BioGRID) [PMID 28514442, 33961781]; RELT (IntAct/BioGRID) [PMID 28514442, 33961781]; RIGI (BioGRID) [PMID 32513696]; RRN3 (BioGRID) [PMID 33961781]; TOP3B (BioGRID) [PMID 35748872]; VIRMA (BioGRID) [PMID 29507755].